Gene set: Bundibugyo ebolavirus small secreted glycoprotein (gene: GP)
Species: Homo sapiens
Database: Enrichr library Virus-Host PPI P-HIPSTer 2020
Set type: human proteins that interact, or are predicted to interact, with a virus or viral protein
Resource: http://phipster.org/

Genes (15):
- YWHAH (tyrosine 3-monooxygenase/tryptophan 5-monooxygenase activation protein eta)
- GRB2 (growth factor receptor bound protein 2)
- GSK3B (glycogen synthase kinase 3 beta)
- CD8B (CD8 subunit beta)
- SFN (stratifin)
- YWHAQ (tyrosine 3-monooxygenase/tryptophan 5-monooxygenase activation protein theta)
- VPREB3 (V-set pre-B cell surrogate light chain 3)
- YWHAB (tyrosine 3-monooxygenase/tryptophan 5-monooxygenase activation protein beta)
- YWHAZ (tyrosine 3-monooxygenase/tryptophan 5-monooxygenase activation protein zeta)
- VCAM1 (vascular cell adhesion molecule 1)
- NPM1 (nucleophosmin 1)
- YWHAE (tyrosine 3-monooxygenase/tryptophan 5-monooxygenase activation protein epsilon)
- BRCA1 (BRCA1 DNA repair associated)
- YWHAG (tyrosine 3-monooxygenase/tryptophan 5-monooxygenase activation protein gamma)
- ITGA4 (integrin subunit alpha 4)
